Gene set: Ganglioside GD2 (d18:1/24:0)
Species: Homo sapiens
Database: Harmonizome dataset HMDB Metabolites of Enzymes
Link: http://www.hmdb.ca/metabolites/HMDB04932
Set type: metabolite
Association: protein-metabolite associations by manual literature curation
Measurement: association by literature curation

Genes (39):
- PIGH (phosphatidylinositol glycan anchor biosynthesis class H)
- B3GALT5 (beta-1,3-galactosyltransferase 5)
- GBA2 (glucosylceramidase beta 2)
- PIGB (phosphatidylinositol glycan anchor biosynthesis class B)
- PLEKHA8P1 (pleckstrin homology domain containing A8 pseudogene 1)
- PIGC (phosphatidylinositol glycan anchor biosynthesis class C)
- GLTPD2 (glycolipid transfer protein domain containing 2)
- PIGP (phosphatidylinositol glycan anchor biosynthesis class P)
- PIGT (phosphatidylinositol glycan anchor biosynthesis class T)
- PIGZ (phosphatidylinositol glycan anchor biosynthesis class Z (Gwada blood group))
- PLEKHA8 (pleckstrin homology domain containing A8)
- PIGK (phosphatidylinositol glycan anchor biosynthesis class K)
- PIGS (phosphatidylinositol glycan anchor biosynthesis class S)
- PIGW (phosphatidylinositol glycan anchor biosynthesis class W)
- PIGG (phosphatidylinositol glycan anchor biosynthesis class G (EMM blood group))
- PIGU (phosphatidylinositol glycan anchor biosynthesis class U)
- PIGX (phosphatidylinositol glycan anchor biosynthesis class X)
- PIGN (phosphatidylinositol glycan anchor biosynthesis class N)
- PIGQ (phosphatidylinositol glycan anchor biosynthesis class Q)
- GM2A (ganglioside GM2 activator)
- CD1A (CD1a molecule)
- LBP (lipopolysaccharide binding protein)
- PIGL (phosphatidylinositol glycan anchor biosynthesis class L)
- PIGO (phosphatidylinositol glycan anchor biosynthesis class O)
- GBGT1 (globoside alpha-1,3-N-acetylgalactosaminyltransferase 1 (FORS blood group))
- CD1D (CD1d molecule)
- PIGA (phosphatidylinositol glycan anchor biosynthesis class A)
- PIGM (phosphatidylinositol glycan anchor biosynthesis class M)
- PIGF (phosphatidylinositol glycan anchor biosynthesis class F)
- GLTP (glycolipid transfer protein)
- PIGV (phosphatidylinositol glycan anchor biosynthesis class V)
- CD1E (CD1e molecule)
- CD1B (CD1b molecule)
- NPC2 (NPC intracellular cholesterol transporter 2)
- CD1C (CD1c molecule)
- B3GNT5 (UDP-GlcNAc:betaGal beta-1,3-N-acetylglucosaminyltransferase 5)
- PIGY (phosphatidylinositol glycan anchor biosynthesis class Y)
- GPAA1 (glycosylphosphatidylinositol anchor attachment 1)
- CPTP (ceramide-1-phosphate transfer protein)
